Organism: Homo sapiens
Source: miEAA, miRPathDB GO Biological process mature

microRNAs (1):
hsa-miR-200c-3p

microRNA set: negative regulation of gluconeogenesis
